Set: hatching gland cell
Species: Danio rerio
Database: FishEnrichr library Phenotype GeneRIF Predicted zscore
Set type: genes predicted for the term from their co-expression with genes already linked to it

Genes (76):
- dnaaf11 (dynein axonemal assembly factor 11)
- smo (smoothened, frizzled class receptor)
- snai1b (snail family zinc finger 1b)
- pax3b (paired box 3b)
- ponzr1 (plac8 onzin related protein 1)
- cdx4 (caudal type homeobox 4)
- sema3d (sema domain, immunoglobulin domain (Ig), short basic domain, secreted, (semaphorin) 3D)
- fzd7a (frizzled class receptor 7a)
- wnt3a (wingless-type MMTV integration site family, member 3A)
- lama1 (laminin subunit alpha 1)
- sulf1 (sulfatase 1)
- gdf6a (growth differentiation factor 6a)
- tbx16l (T-box transcription factor 16, like)
- cep72 (centrosomal protein 72)
- drc4 (dynein regulatory complex subunit 4)
- ruvbl2 (RuvB-like AAA ATPase 2)
- gli2b (GLI family zinc finger 2b)
- dmrt1 (doublesex and mab-3 related transcription factor 1)
- wnt5b (wingless-type MMTV integration site family, member 5b)
- irx7 (iroquois homeobox 7)
- fgf3 (fibroblast growth factor 3)
- hes3 (hes family bHLH transcription factor 3)
- cdkl1 (cyclin dependent kinase like 1 (CDC2 related kinase))
- nog1 (noggin 1)
- kif17 (kinesin family member 17)
- chrd (chordin)
- cers2b (ceramide synthase 2b)
- cetn4 (centrin 4)
- npsn (nephrosin)
- her8a (hairy-related 8a)
- crabp2b (cellular retinoic acid binding protein 2, b)
- foxa3 (forkhead box A3)
- cyp2aa9 (cytochrome P450, family 2, subfamily AA, polypeptide 9)
- pdx1 (pancreatic and duodenal homeobox 1)
- mttp (microsomal triglyceride transfer protein)
- lmx1ba (LIM homeobox transcription factor 1, beta a)
- nusap1 (nucleolar and spindle associated protein 1)
- plod3 (procollagen-lysine, 2-oxoglutarate 5-dioxygenase 3)
- mespba (mesoderm posterior ba)
- ephb4b (eph receptor B4b)
- krt8 (keratin 8)
- otx2a (orthodenticle homeobox 2a)
- foxc1a (forkhead box C1a)
- piwil1 (piwi-like RNA-mediated gene silencing 1)
- lrp5 (low density lipoprotein receptor-related protein 5)
- cfap53 (cilia and flagella associated protein 53)
- efnb2b (ephrin B2b)
- gsc (goosecoid)
- nkx2.7 (NK2 transcription factor related 7)
- daw1 (dynein assembly factor with WD repeats 1)
- lft1 (lefty1)
- met (MET proto-oncogene, receptor tyrosine kinase)
- foxj1a (forkhead box J1a)
- cdx1a (caudal type homeobox 1a)
- ahi1 (Abelson helper integration site 1)
- gdnfa (glial cell derived neurotrophic factor a)
- foxa2 (forkhead box A2)
- jag1b (jagged canonical Notch ligand 1b)
- gli2a (GLI family zinc finger 2a)
- pitx3 (paired-like homeodomain 3)
- lft2 (lefty2)
- pmelb (premelanosome protein b)
- pdgfra (platelet-derived growth factor receptor, alpha polypeptide)
- tfap2c (transcription factor AP-2 gamma (activating enhancer binding protein 2 gamma))
- slc2a2 (solute carrier family 2 member 2)
- hoxb1a (homeobox B1a)
- odad3 (outer dynein arm docking complex subunit 3)
- mnx1 (motor neuron and pancreas homeobox 1)
- sycp1 (synaptonemal complex protein 1)
- alcamb (activated leukocyte cell adhesion molecule b)
- myf5 (myogenic factor 5)
- greb1 (growth regulating estrogen receptor binding 1)
- dlx3b (distal-less homeobox 3b)
- dnaaf4 (dynein axonemal assembly factor 4)
- lamb1a (laminin subunit beta 1a)
- hnf1ba (HNF1 homeobox Ba)
